Organism: Homo sapiens
Source: Enrichr library Virus-Host PPI P-HIPSTer 2020
Set type: human proteins that interact, or are predicted to interact, with a virus or viral protein
Resource: http://phipster.org/

Genes (23):
AP2A1 APP ATM BRCA1 CDK2 ELAVL1 ESR1 EZR GRB2 GSK3B ITGA4 PKM PSMD4 RB1 SRC SUMO2 TERF1 TERF2 YWHAB YWHAE YWHAG YWHAQ YWHAZ

Set: Venezuelan equine encephalitis virus full_polyprotein 1..1879 (gene: NS)
